Organism: Xenopus tropicalis
Source: Gene Ontology annotations
Aspect: cellular component
Evidence codes: IBA biological aspect of ancestor

Genes annotated directly (1):
- grxcr2 (glutaredoxin, cysteine rich 2): is active in, IBA

GO term: stereocilium shaft
The shaft comprises the majority of the length of the stereocilium. This region is notable for the extreme stability of actin filaments, which are highly crosslinked into a parallel bundle.
Identifier: GO:0120043
Parent terms: is a cellular anatomical structure; part of stereocilium
